Organism: Danio rerio
Source: Gene Ontology annotations
Aspect: molecular function
Evidence codes: IEA electronic annotation; ISS sequence or structural similarity

Genes annotated directly (3):
- notum1b (notum, palmitoleoyl-protein carboxylesterase b): enables, ISS
- notum2 (notum pectinacetylesterase 2): enables, ISS
- notum1a (notum, palmitoleoyl-protein carboxylesterase a): enables, IEA; ISS

GO term: palmitoleyl hydrolase activity
Catalysis of a hydrolase reaction that removes a palmitoleyl moiety, a 16-carbon monounsaturated fatty acid (C16:1), from some substrate.
Identifier: GO:1990699
Parent terms: is a carboxylic ester hydrolase activity
